Organism: Homo sapiens
Source: Harmonizome dataset GO Biological Process Annotations 2015
Set type: biological process

Genes (40):
CLDN9, PARD3, MICALL2, CLDN18, TBCD, ARL2, GRHL2, RAMP2, CLDN17, APC, CLDN15, MPP7, CLDN23, PRKCI, ACTN4, DLG1, PARD6G, PARD6B, STRN, CDH1, FRMPD2, PARD6A, CLDN22, CGN, F11R,
SRF, ITGB1, CRB3, MTDH, MARVELD2, CLDN20, PATJ, PALS1, MARVELD3, ECT2, CLDN12, WNT11, RAB13, OCLN, CLDN14

Gene set: tight junction assembly
The aggregation, arrangement and bonding together of a set of components to form a tight junction, an occluding cell-cell junction that is composed of a branching network of sealing strands that completely encircles the apical end of each cell in an epithelial sheet. (Gene Ontology, GO_0070830)
Link: http://amigo.geneontology.org/amigo/term/GO:0070830
